microRNA set: plasma membrane protein complex
Species: Mus musculus
Database: miEAA, miRPathDB GO Cellular component mature

microRNAs (17):
mmu-miR-1968-5p mmu-miR-5128 mmu-miR-28a-5p mmu-miR-673-3p mmu-miR-328-3p mmu-miR-708-5p mmu-miR-486a-5p mmu-miR-324-5p mmu-miR-409-3p mmu-miR-3058-5p mmu-miR-3074-1-3p mmu-miR-33-5p mmu-miR-669g mmu-miR-1904 mmu-miR-335-5p mmu-miR-486b-5p mmu-miR-544-3p
